Set: Amiodarone-Down Sars-Cov-2-S2-1
Species: Homo sapiens
Database: Enrichr library Enrichr Users Contributed Lists 2020
Set type: gene lists contributed by users
Resource: https://maayanlab.cloud/Enrichr

Up-regulated or higher (48):
AKT2, ALG3, APRT, ARMC7, BABAM1, BAK1, BAX, BBC3, BCAR1, CD320, CLUH, DDOST, DGKZ, DNAAF5, FPGS, GSTP1, HGH1, HMBS, HSPBP1, HYAL2, ISOC2, MAPKAPK3, MED25, MRPL4, NAPRT,
NUTF2, OTUB1, POLD2, PRPF19, PRRC2A, PSMB4, PSMB6, PYCR1, RBM42, RPL39, RPL8, RPS18, RPS19, RPS2, RPS7, RPUSD1, SLC52A1, SLC52A2, SRM, TMEM63A, TSLIG3A, UBALD1, ZC3H3
